# ZNF385D (zinc finger protein 385D)

Organism: Homo sapiens
Source: ChEA3 tissue library, heart
Content: genes co-expressed with the factor in samples of this tissue

Co-expressed genes (300):
KCNV1, CENPL, RP11-1109M24.13, EEF1DP4, HNRNPA3P7, DAND5, RP11-321N4.5, GRAP2, RP11-894J14.5, PDE8B, MTFR2, PAK6, GALNT6, VRK1, GABRA2, KAT8, GCNT4, TRMT5, MUC16, IQCB1, HOXB4, ANAPC4, AARS2, ZBTB11, METTL16,
PLA2G6, ZDHHC2, HMG20A, METTL3, PPP2R1B, CES3, RPAP1, IFNGR2, CHML, ZNF672, C3orf38, SETD1B, C1RL, MOB3A, PLEKHA8, HIRA, SHE, SLC30A4, SPATS2, SPINDOC, ADGRE5, AP1G2, MON2, ANKS6, TRIM2,
SIPA1, MAP3K11, DESI1, NFATC4, DEF8, MAPRE1, LARP4, YTHDF2, TSG101, PELP1, UQCC1, ARL1, EVI5, GTF2I, YPEL5, DOCK5, KLF13, PRPF31, DNAJC5, DHX33, MARK3, ANPEP, CLOCK, SRSF8, CHFR,
SETSIP, DYM, TCF25, CPNE1, UBXN4, UBA2, IGF2BP3, ZBTB37, CUL3, HRC, TMX3, PDCD6IP, CA1, ROBO1, NPM1P25, MAGT1, CAPN1, NPM1P33, RC3H2, PHF3, CLK1, IRS4, NPIPA1, RALY, ARIH1,
MAVS, NGRN, ATXN2L, TUBB2A, SRSF11, E2F4, AFF4, ARHGAP35, LDLR, SMARCA5, CCT6A, RBBP7, GNL3, CKAP4, NDUFAB1, NOP56, GADD45B, IFRD1, TUBB1, ZMYM2, EIF5B, SFXN2, TAF1D, PARP1, SEC11A,
PRKCSH, NAE1, UGP2, TMEM107, GRID2, EHMT1, TMC5, KDM5B, DDX3X, UBAP2, ABCB7, SOX4, VCAM1, NCOA4, PHB2, APOB, RPL17, STAT3, CYP3A5, PRRC2B, CCAR1, HINT3, FKBP1A, C3orf62, EIF2S3,
SIAE, NPM1P14, ERICH3, EPB41, MTPN, KPNB1, WNK1, FASN, EIF4A1, DAXX, UVRAG, RPL23A, ILF3, LMNA, RPL4, BLOC1S6, CTD-3018O17.6, RPL5P13, CS, RHEBP3, RPL39P26, RPL19, RPS20P20, RP11-439E19.6, TAOK2,
PTGES3, ZNF680P1, RP1-102G20.4, MTATP6P22, RP11-641C17.4, COX6CP17, AC002429.4, RP1-102G20.2, RP11-26C10.1, MRPS33P2, RP13-225O21.5, MTND4P7, RP4-744I24.4, OR52H1, RP3-453I5.2, B3GNTL1P1, RP11-27M5.1, SLCO1B7, CTA-125H2.3, COX6CP14, ATP5MC2P3, AC002542.2, AC067940.1, MTCO2P9, NUCKS1,
ATP5MC3, RP11-212F11.1, CTC1, RP11-813P10.1, IFIT6P, ALDH7A1P2, RP11-351O1.3, HSPE1P21, RPL32, RP11-31H5.1, C4BPAP2, AC068724.1, RP11-95I19.1, AIMP1P1, TIMM9P1, RP11-501M7.1, SUMO2P16, OR51I1, RP11-432B6.1, RP11-46I1.2, NUDT19P4, RP11-744O11.2, CCNL1, TMCO5A, NDUFB5P2,
OR9A2, MTND4P8, RP11-507D14.4, TRIM28, RP11-263C24.3, RPS29P22, TAF13P2, DUXB, MTATP6P20, ZNF75A, NDUFA8P1, RP11-338O1.3, LLNLF-18A12.1, IL3, RP11-810D13.1, RP13-93L13.1, WDR74, RP4-735N21.1, CENPUP2, RP11-568G11.5, RP11-278C7.2, RBMX2P4, ZNF587P1, TEX55, MTND2P33,
RP1-134O19.3, CIAO2AP1, POLR2CP1, AC004022.8, RPL36AP29, SEPTIN11, RP11-549L6.2, RP11-55C6.1, DDX3P2, AC016753.1, RP3-428A13.1, RP11-32P22.1, RP6-127F18.2, RP11-227D13.2, BEND7P1, VN1R80P, RP11-403E24.1, CTB-51E13.1, AC004004.2, RP11-137L10.5, TAS2R7, LDHAL6EP, LSM3P4, TAS2R39, RP4-603I14.3,
NMTRQ-TTG12-1, RP11-712L6.8, PIGFP2, BNIP3P36, MTND6P32, RP11-111F5.6, CTB-56J15.1, TAS2R40, AC008850.3, RP11-674I16.2, RP11-267N12.2, MTCO1P9, RPS29P2, AC006461.2, MEMO1P3, WI2-89927D4.1, RPL26P9, AL137164.1, RPL12P36, GS1-531I17.3, HAUS1P3, MTHFD2P6, RP11-231E6.3, RP3-520B18.1, AC016909.2
